Relations of Homo sapiens CLCN3 in curated interaction databases, through Pathway Commons

CLCN3 interacts with ACVR2B (BioGRID) [PMID 33961781]; APEX1 (BioGRID) [PMID 28986522]; ASB14 (BioGRID) [PMID 33961781]; ATP2B2 (BioGRID) [PMID 33961781]; AVPR2 (BioGRID) [PMID 33961781]; C3orf52 (BioGRID) [PMID 33961781]; CBL (BioGRID) [PMID 36470425]; CCDC107 (BioGRID) [PMID 33961781]; CFTR (IntAct/BioGRID) [PMID 9843494, 12471024]; CHCHD3 (IntAct/BioGRID) [PMID 30021884]; CHRND (BioGRID) [PMID 33961781]; CIAO2A (BioGRID) [PMID 33961781]; CIB2 (BioGRID) [PMID 33961781]; CLCN5 (BioGRID) [PMID 33961781]; CLEC4E (BioGRID) [PMID 33961781]; CNGA4 (BioGRID) [PMID 33961781]; CYP19A1 (BioGRID) [PMID 33961781]; CYP26B1 (BioGRID) [PMID 33961781]; DNAH12 (BioGRID) [PMID 33961781]; DNAJC5 (BioGRID) [PMID 29997244]; FEM1A (BioGRID) [PMID 33961781]; GGA1 (IntAct/BioGRID) [PMID 28514442, 33961781]; GOPC (IntAct/BioGRID/HPRD) [PMID 9843494, 12471024]; H2BC21 (IntAct/BioGRID) [PMID 30021884]; HNF4A (BIND) [PMID 14988562].
CLCN3 interacts with HSPB1 (IntAct/BioGRID) [PMID 25277244]; ICOSLG (BioGRID) [PMID 33961781]; KCNE3 (BioGRID) [PMID 33961781]; LARP7 (BioGRID) [PMID 29845934]; LGALS3 (IntAct/BioGRID) [PMID 26186194, 28514442, 33961781]; LGALS8 (IntAct/BioGRID) [PMID 26186194, 28514442, 33961781]; LGALS9 (IntAct/BioGRID) [PMID 26186194, 28514442, 33961781]; LGALS9B (BioGRID) [PMID 33961781]; LYPD3 (BioGRID) [PMID 26186194, 33961781]; MAX (BIND) [PMID 12808131]; MOGAT2 (BioGRID) [PMID 33961781]; MYC (BIND) [PMID 12808131]; NHERF1 (IntAct/BioGRID/HPRD) [PMID 9843494, 12471024]; ONECUT1 (BIND) [PMID 14988562]; OR10H2 (BioGRID) [PMID 33961781]; OR4N2 (BioGRID) [PMID 33961781]; PCDHB3 (BioGRID) [PMID 33961781]; PCDHB7 (BioGRID) [PMID 33961781]; PDZK1 (IntAct/BioGRID/HPRD) [PMID 9843494, 12471024]; PIGH (BioGRID) [PMID 33961781]; SCAMP1 (BioGRID) [PMID 35271311]; SCAP (BioGRID) [PMID 33961781]; TAF1 (BIND) [PMID 12808131]; TMEM116 (BioGRID) [PMID 33961781]; TMEM9 (BioGRID) [PMID 33961781].
CLCN3 interacts with TMEM9B (IntAct/BioGRID) [PMID 28514442, 33961781]; TNFSF12 (BioGRID) [PMID 33961781]; TPCN2 (IntAct/BioGRID) [PMID 28514442, 33961781]; TRIM25 (BioGRID) [PMID 29117863]; TRIM67 (BioGRID) [PMID 36215168].